Organism: Homo sapiens
Source: Enrichr library Rare Diseases GeneRIF ARCHS4 Predictions
Set type: genes associated with a disease
Resource: https://www.ncbi.nlm.nih.gov/gene/about-generif

Genes (200):
ABTB1, ACAP1, ADAM8, ADCY7, ADGRE5, AKNA, ALOX5, ALOX5AP, AOAH, APBB1IP, APOBEC3C, APOBR, ARAP1, ARHGAP25, ARHGAP27, ARHGAP30, ARHGAP4, ARHGAP45, ARHGAP9, ARHGDIB, ARHGEF1, ARPC1B, ARRB2, ATG16L2, B2M,
BTN3A1, BTN3A3, C11orf21, CASP1, CCDC88B, CD247, CD37, CD3E, CD48, CD53, CD8A, CDC42SE1, CEACAM3, CFP, CLEC2D, CORO1A, COTL1, CSF2RB, CSK, CTSS, CXCR1, CXCR2, CYTH1, CYTH4, DEF6,
DENND1C, DOCK8, DOK2, DPEP2, EFHD2, EVI2B, EVL, FCGR3A, FGD3, FGR, FMNL1, FPR1, GBP2, GIMAP1-GIMAP5, GIMAP4, GLIPR2, GLT1D1, GMIP, GNAI2, GPSM3, GRK2, GZMM, HCK, HCLS1, HLA-A,
HLA-B, HLA-C, HLA-E, HRH2, ICAM3, IFITM2, IKZF1, IL10RA, IL16, IL2RB, IL2RG, IL32, IRF1, IRF2, IRF9, ISG20, ITGAL, ITGAX, ITM2B, JAK3, JAML, KCNAB2, KIR3DL1, KLF13, LAPTM5,
LCP1, LCP2, LFNG, LILRA1, LILRB3, LIMD2, LITAF, LRCH4, LRRC25, LSP1, MAP4K1, MMP25, MOB3A, MYD88, MYO1F, MYO1G, NADK, NBEAL2, NCF1, NCF1B, NCF1C, NCF2, NCF4, NFAM1, NKG7,
NLRC5, NLRP1, OSTF1, P2RY13, PARVG, PCED1B, PIK3CD, PIK3R5, PLCB2, PPM1M, PPP1R18, PRF1, PRKCH, PSD4, PSMB9, PSTPIP1, PTAFR, PTK2B, PTPN6, PTPRC, PTPRCAP, R3HDM4, RAC2, RASAL3, RASGRP2,
RASGRP4, RASSF5, RGS14, RHOG, RIN3, RIPOR2, RNF166, RPS6KA1, RUNX3, S1PR4, SASH3, SECTM1, SELL, SELPLG, SEPTIN1, SH2D3C, SH3BGRL3, SH3BP1, SHKBP1, SIPA1, SIRPB1, SIRPB2, SIT1, SMAP2, SPI1,
STAT6, STXBP2, SUN2, TAGAP, TAP1, TBC1D10C, TCIRG1, TFEB, THEMIS2, TMC8, TNFRSF10C, TNFRSF14, TNFRSF1B, TRAC, TRAF3IP3, TRANK1, TRBC2, TREML2, TXNIP, VSIR, WAS, WIPF1, YPEL3, ZAP70, ZDHHC18

Gene list: Reed syndrome
